autosomal dominant isolated macrothrombocytopenia 2
Caenorhabditis elegans, Alliance of Genome Resources disease annotations

A thrombocytopenia that is characterized by the finding of low platelet numbers and abnormally large platelets with irregular shapes that has material basis in heterozygous mutation in the TUBA8 gene on chromosome 22q11.

Identifier: DOID:0060995
Synonyms: Isolated Macrothrombocytopenia 2, Autosomal Dominant; MACTHC2; TUBA8-RELATED CONDITION
Parent terms: is a autosomal dominant disease; is a Isolated Macrothrombocytopenia
Evidence codes: IEA electronic annotation

Associated genes (2):
- tba-2 (Tubulin alpha-2 chain): implicated via orthology, IEA based on TUBA8 (Hsa)
- tba-9 (Tubulin alpha chain): implicated via orthology, IEA based on TUBA8 (Hsa)
